Organism: Homo sapiens
Source: Harmonizome dataset GO Biological Process Annotations
Set type: biological process
Association: gene-biological process associations from curated gene annotations
Measurement: association by literature curation

Genes (13):
MUC1, FOXM1, KAT5, TP73, HIPK2, SP100, BRCA1, TP53, RPS6KA6, TFAP4, ING4, BRCA2, TP63

Set: dna damage response, signal transduction by p53 class mediator resulting in transcription of p21 class mediator
A cascade of processes induced by the cell cycle regulator phosphoprotein p53, or an equivalent protein, resulting in the induction of the transcription of p21 (also known as WAF1, CIP1 and SDI1) or any equivalent protein, in response to the detection of DNA damage. (Gene Ontology, GO_0006978)
Link: http://amigo.geneontology.org/amigo/term/GO:0006978
